# response to nitrosative stress

Organism: Escherichia coli K-12
Source: Gene Ontology annotations
Aspect: biological process
Evidence codes: IDA direct assay; IEA electronic annotation; IEP expression pattern; IMP mutant phenotype

Any process that results in a change in state or activity of a cell or an organism (in terms of movement, secretion, enzyme production, gene expression, etc.) as a result of a nitrosative stress stimulus. Nitrosative stress is a state often resulting from exposure to high levels of nitric oxide (NO) or the highly reactive oxidant peroxynitrite, which is produced following interaction of NO with superoxide anions.

Genes annotated directly (3):
- oxyR (DNA-binding transcriptional dual regulator OxyR): acts upstream of or within, IDA PMID:22539721
- ytfE: involved in, IEA
- hmp (nitric oxide dioxygenase): acts upstream of or within, IEP PMID:8808940; IEP PMID:9756889; IMP PMID:9873011 | involved in, IEA

Identifier: GO:0051409
Parent terms: is a response to stress
Child terms with annotated genes: cellular response to nitrosative stress (1)
